# GABOXADOL

Organism: Homo sapiens
Source: Harmonizome dataset DGIdb Drug Targets 2026
Set type: drug
Association: protein-drug associations by data aggregation and curation
Measurement: association by data aggregation

Genes (17):
GABRD, GABRA4, GABRR2, GABRR3, GABRR1, GABRB3, GABRA6, GABRA3, GABRA2, GABRA5, GABRA1, GABRE, GABRG1, GABRB1, GABRG2, GABRP, GABRB2

Link: https://dgidb.org/results?searchType=drug&searchTerms=GABOXADOL
